E2F3 (E2F transcription factor 3)
Homo sapiens, ChEA3 tissue library, innate immunity

Content: genes co-expressed with the factor in samples of this tissue

Co-expressed genes (300):
RPRD1B, ATP13A3, UTP3, NFE2L2, MARK2, FAF2, SUSD6, NCR3LG1, MTF1, TEX261, ZDHHC5, IRAK2, SAMTOR, HIVEP1, AREL1, SERPINB8, SGPP2, LYN, SLC11A2, TRAF3, SGTB, SRC, RFFL, OTUD4, PRPS1P2,
TTI1, ADGRE2, ABCC1, ZNF746, TAB2, LRP12, SLC25A13, PATL1, PIK3AP1, RP11-65B7.2, CNOT11, PIK3R5, CANT1, FAM107B, AC006449.1, AC006449.2, INO80, ACSL1, USP12, SLC43A3, CSGALNACT2, IL6R, AMPD3, GCLM, TMBIM6,
KANK1, FNDC3B, CTD-2228K2.1, PTPN12, TMEM185B, SRPRA, E2F6, PPP1R18, HTR7P1, TPCN2, RPS6KA3, IGHMBP2, BRPF3, CDC73, SEC23IP, YRDC, NUP188, SLC7A11, EMP1, CYP1B1, MTRR, TET2, ACSL5, ARHGAP31, NOM1,
ABHD13, TRAPPC10, CHUK, BTBD7, MLLT6, NPLOC4, DOCK4, NBPF19, TTLL4, ANXA5, CPSF7, NUP98, N4BP1, LRRC59, ZNF343, MCTP1, PSMD7, CYB5R4, SMNDC1, ATP1A1, RAB5A, B4GALT1, PLAGL2, TLR2, PPTC7,
SLC35D1, MSN, R3HCC1L, ATP2B1, RNF111, SNX9, GSAP, B4GALT5, VPS37C, MAFG, NSUN4, TP53BP2, SMURF1, GSR, TLNRD1, CCR5, SHLD3, PAXIP1, SIRPA, ETS2, TFEC, PTPRJ, SLC16A6, ZDHHC6, ACSL4,
NUP153, ZSCAN32, EMC7, ZNF35, ATXN1L, PRNP, VASP, PIK3CB, NAA50, DHX15, GORAB, USP38, ELF4, TMEM214, NUMB, PSEN1, PTGER2, CD44, RCE1, DPH3, DHX37, ZSWIM4, SP2, SLC9A8, ARL8B,
ACVR1, ZBTB49, VAMP3, SLC71A1, GPR108, AC010980.2, TBK1, CXCL8, NFKB1, ABI1, PSTPIP2, WBP11, DRAM1, LIN54, WTAP, BAZ1A, PCID2, ZHX1-C8orf76, UBE3C, RP11-8H2.1, SSH1, NOP16, WDFY1, AC018755.18, URB2,
SETD9, TOR1A, TFE3, DCLRE1B, TMA16, PSME3, LPXN, ENTPD7, RP5-1142J19.2, RUNX1, NPAT, HNRNPA1P59, USP14, YY2, ETF1, ELOVL7, ST3GAL1, UXS1, BACH1, TGS1, TDG, E2F4, HMGXB3, PDE4DIP, NPTN,
LRCH1, UTP14A, GPR137B, CYTH3, CHIC2, ELF1, LHFPL2, TPP1, PTPN23, CDC42SE1, DDX21, PRKAG2, ZC3H12C, RHEB, MAIP1, COG3, INTS15, CEBPB, CD58, PCGF5, TMEM150B, PPRC1, IL7R, SIGLEC17P, PLAUR,
TNS3, PSMG2, EOGT, CREG1, STK26, MED13, RBMS1P1, DPM1, TMEM35B, HGSNAT, LAIR1, MMGT1, PCBD1, ISG20L2, LAPTM5, STBD1, ZNF317, GOPC, ARHGEF2, AC013461.1, DAGLA, UBE2E1, PRKAA1, INHCAP, RP2,
SRF, RAB39A, ACBD3, MTFR1, ATP2A2, HIVEP2, NAMPT, AMDHD1, UBXN8, MCMBP, HCCS, SLC30A1, RP11-343C2.11, JARID2, ACTR3, BSG, LONRF3, HCG4P5, LACTB2, MAFK, QTRT2, RNF6, ARL8A, MAP10, MBD2,
NR3C1, CLYBL, PITPNB, DGKH, RP11-1021N1.1, HS3ST3B1, RPP14, SRD5A3, EMILIN2, FBRS, PDE4A, ZNF202, DOT1L, CTSS, OLR1, RBBP8, RAB35, CTA-253N17.1, CH17-472G23.4, ATP6V1B2, SRSF2, CD48, ME1, FNIP2, TJAP1
